# histone H3K14ac reader activity

Organism: Danio rerio
Source: Gene Ontology annotations
Aspect: molecular function
Evidence codes: ISS sequence or structural similarity

A histone reader that recognizes a histone H3 acetylated at lysine 14.

Genes annotated directly (2):
- setdb1a (SET domain bifurcated histone lysine methyltransferase 1a): enables, ISS
- setdb1b (SET domain bifurcated histone lysine methyltransferase 1b): enables, ISS

Identifier: GO:0140015
Parent terms: is a histone H3 reader activity
